CELL JUNCTION
Homo sapiens, Enrichr library COMPARTMENTS Curated 2025

Set type: proteins located in a subcellular compartment
Resource: https://compartments.jensenlab.org/Search

Genes (1000):
GLRA3, FLOT1, LIMA1, HCAR2, CTNNA2, AJM1, PTPRK, APOLD1, NPHP1, SLC6A7, PYM1, SLITRK4, SLC6A17, CAPN5, INA, TP73, ERC1, PLXDC1, L1CAM, ZDHHC12, TENM2, OTOF, CD53, PDZD2, PRKCSH,
IFITM2, PLCB3, ANK3, CNKSR3, TJP2, CLDN14, OSBPL2, CCDC66, CLDN1, PLAUR, PI4KA, CTTN, SCHIP1, SARM1, DNAJC5, SLC6A3, RPS15, SLC17A6, CCN3, ICA1, S100A7, PPP3CA, MAGI2, RPS18, FZD1,
CD46, PODXL, NHS, FCHSD1, B4GALT1, EPB41, SAMD4A, FZD2, FGFRL1, DAB2, AMTN, RAP2A, SYT12, ARHGAP28, SLC9A5, PTPRN, TMEM163, ITGA6, TCAF2, CALR, RRAS2, MDC1, MRC2, CDK5RAP2, PPP1CC,
PKN1, LAMTOR3, MTF2, WNT3A, JAM2, FLRT2, CAP1, PPP1R12A, ARL2, TULP1, ADGRL1, PTPRD, SLC16A1, PERP, DAO, ADGRB3, CRB1, WDFY1, SCARF2, FHL2, PLEKHG4B, MAPK1, RPS14, SLC18A1, CD81,
SRPX2, PATJ, CNN3, TSPAN4, DLC1, GJA1, CLCN3, CNTNAP4, ARHGAP17, SLC1A1, DPP4, SLC35F1, HSPA1A, HMCN1, SLC4A10, G3BP1, FRMD4A, HSPA9, ANXA6, CCDC170, MRPL46, RPL12, MARCKS, CLASP2, ACHE,
ZC4H2, RNF112, STX4, CLDN5, KCNB1, PIP5K1A, AFAP1, SNAP91, GRAP, HSPA1B, CDK5R1, MPZL1, SRGAP2B, ILDR1, GRIA1, PVR, SCN9A, ABR, CCDC85B, PIP5K1C, NRG3, RPL4, CLDN20, SEMA4C, RTN4,
TOX4, KIRREL2, IRF2, MAP3K1, DGKZ, ALDH1A1, CLDN10, CAPN1, COL17A1, MT3, RND3, CNTN6, PLAA, TGM2, AGER, SLC2A11, FOXA2, FAAP20, LPP, RGS14, EGFL7, TLE2, ARF6, GSK3B, GDI2,
SPHK1, CYFIP2, APP, PCDH15, FLOT2, NOTCH1, SH3GL1, ANK2, PLEKHG5, GRHL2, SCN1B, ITGAV, CDKL5, IGSF11, ARF4, NFIA, SNAP23, PTPRR, GSG1L, DPEP1, CORO1C, GLRA1, GLMN, LUZP1, APBB2,
CTNNB1, FOCAD, PLEKHA7, SWAP70, SLC35G2, RAD51C, ADAM9, YWHAQ, RHOB, PRAG1, APPL1, SYNGR1, NPTXR, RHEB, TSPAN1, MCTP1, ARMC5, USP6, TOR1A, MISP, COPS5, EPB41L2, PROCR, ZFYVE21, HTR3A,
REXO2, NPTX2, INSYN2A, SIRT2, CAV1, KCNC4, CRHBP, CLDN9, KCNA2, CLDN23, ADCY8, YWHAB, RPL38, NCOA3, ARVCF, PXDN, SORBS2, RHOA, SYNJ2, PPP1R9A, PRKAR2A, SPRY4, PARD6A, HEPACAM, RPS10,
PPT1, TPRG1L, EZR, CD9, KCNC3, DTNBP1, NRAS, FLNA, CLDN6, CDC42BPB, STARD10, FES, SNCG, RPL7A, HRAS, PANX1, GRM7, DCP2, OSBP, CYTH1, SIPA1L3, PPIB, ATCAY, ARPC1B, RGS7BP,
BASP1, ELFN1, TLN2, ITGB6, CDH2, SYNJ1, CDH20, ARHGEF2, WDR1, CDSN, BCAR1, LIMS1, EPCAM, DNMBP, PALLD, CLDN17, MCTP2, TRPV1, MFAP3L, ITGA2, AIF1L, MAPT, ARHGEF18, DLL1, PPP1R13L,
DNM3, NPM1, PTK2, PPFIA4, TJP1, TADA1, CAMK2N2, MSN, GTF2A2, JAML, TES, NRP1, SYMPK, VPS18, FAT1, RPS5, STRN, CRIPT, SDCBP, CBLN3, PENK, TSPAN15, KIRREL1, THSD1, CBLN2,
CRHR2, CAMSAP3, CNN2, PARVA, DMXL2, KCNMA1, CLCA2, SPTBN1, WNT5A, COLQ, RPL23, CORIN, TMEM230, SEPTIN8, HIP1, NRG1, ANXA2, TNS1, TNFSF13B, CPNE3, BEGAIN, APBB1, DDR2, GAD1, CHRNA4,
FBLIM1, MMP14, HOXC5, MDGA1, JAG1, ADGRB1, TGFBR1, CRB2, CTNND1, DAG1, RPL37A, MPRIP, CABP4, CD59, PRUNE1, KIF1B, HPN, LPXN, NR1D1, KCND2, SDK1, ICAM1, FBLN7, LAYN, ITGB3,
AVIL, CLSTN3, ITGA1, ALOX15B, CLN3, RPLP0, CYTH3, STX3, CDH13, MACF1, ILK, HACD3, TNNC1, SMCR8, GJA8, SLC4A2, ARHGAP39, CACNG8, RHOG, IFI30, SEMA3A, RSU1, PKP3, SYT17, LIN7C,
MPP7, LMO7, CD44, DCAF6, GABRG2, SH2D5, POPDC1, RIMS2, ASH1L, PRNP, CACNB4, RPL13A, RAB23, RELA, CHRNA6, YES1, BCAN, GJA3, GJB5, MAPK3, PDLIM1, LRRTM2, EIF4G2, MYO9B, FLT1,
IGF2R, ARFGAP1, INSYN1, GJA9, OBSL1, EPB41L3, SRGAP2, ARFGEF2, DST, PDGFRA, PARK7, JAK2, RPS16, LAP3, TMEM47, KIFC3, RASIP1, DPH1, NHERF2, CACNA1C, RPS4X, DSG1, RAB11A, PCDH8, USP33,
GABRA6, TBCD, CHRM2, CLDN7, CDCA3, ABCA7, GJA5, PTPRM, LMLN, TNS2, HSPB1, CLDN11, FAT2, FYN, CXCR4, CGN, HCAR3, PLPP3, PARD6B, CLDN18, ITGA11, RIMS1, HMGA1, PUF60, RAC2,
ITGB7, PRKCZ, TIAM1, ARHGAP22, RPL27, NUDT9, PCLO, STX16, CLDN12, FGFR2, PPP1CB, KDR, SLC7A2, DLG5, GJA10, TMEM65, PCBP2, RPL9, RPL18, MAP1S, PPIA, VAMP1, CRB3, MYO1E, NACC1,
DRD1, RPS29, YWHAG, CDC42EP4, PTK7, SLC35D3, GPR142, ARHGAP32, RRAS, GSN, SCN5A, GABRB2, GABRR1, FAM107A, SRC, TRIP4, RPL19, TNS3, TRPV4, LHFPL3, EPHA2, SYNM, MAP2K1, RPS9, CRTAC1,
MYO7A, ACTC1, TSC2, OPHN1, IRF6, DOCK10, CAMK2D, CD99, RAP2C, BUB1B-PAK6, CLTC, CD99L2, PRICKLE4, HEG1, RAB12, SNX27, CDH11, MIOS, ITGA5, SIGMAR1, SLC30A3, VANGL2, RPL10A, GABRA2, RPL30,
RIGI, FLRT1, NECTIN1, RPL5, CLDN16, SLC4A8, SRP68, PDCD6IP, ARF1, GPR179, ZDHHC15, DSCAM, RALA, ITGA4, AKAP6, IL16, FERMT3, FMR1, SNTB2, OPALIN, SYDE2, GNA12, PDGFRB, CHRNB4, PRRT2,
DISC1, SLC9A1, FER, SNAP25, CCDC85C, GPRIN1, RPS11, TPM4, PIGU, CLDN34, ENG, CXADR, GIT2, PTPRJ, CLIC4, NIBAN2, SLC1A2, KAZN, DSG2, TMEM108, NSMF, ASIC1, SV2A, F2R, PABPC1,
CNN1, FLNB, C1D, ERBB4, GTF2F1, AOC1, EPHB2, PNN, HTR3E, RPS25, MUSK, RAB3B, RORA, PI4K2A, P2RX6, YAP1, ARPC2, EHD3, TJP3, MAPRE2, SLC6A4, DDB2, RPL8, PLEKHG6, AJAP1,
LLGL2, SLITRK2, RPL6, JCAD, SYNE2, ARPC5L, CCDC85A, SAPCD2, NEDD4, GABRE, PRKAR2B, ARHGEF7, GPR158, ALKBH6, FLRT3, CLMP, NPHP4, ADGRE5, CAPN2, WNT7A, AJUBA, CFH, SMAGP, GNB2, PANX3,
GID8, PECAM1, ESAM, CHRNB1, USP50, P4HB, CALB1, RPS27, UBOX5, FERMT2, SIPA1L1, KPTN, CD151, SMC5, HAPLN1, NFASC, DOCK1, AGRN, ASAP3, DSG4, CNIH3, TRAPPC4, LDB3, SH3BP1, TM4SF20,
PCDH1, PDE2A, S100A11, HNRNPK, CALY, TP53BP2, NPFF, NDRG1, ATP6V0C, MAPK15, NTRK2, FRMD5, F11R, C4A, DSC3, STEAP1, ACP4, ACTR3, SDK2, MICALL2, RAPGEF2, ATP6V0A2, NOS1AP, PRKCI, HSPA8,
ARHGAP21, KCNA1, AHNAK, CNKSR1, SPOCK1, CHRNB2, PARVB, MCAM, TSC22D4, RTN1, CLSTN2, RAB21, NPTX1, TBC1D2, ALCAM, BMPR2, APOE, LRRTM1, SCN8A, SHC4, LIMD1, CDH26, MEF2B, INPP4A, KDF1,
RND1, PFN1, BDNF, MARVELD2, MAPK8IP2, CLDN22, NRP2, CEACAM1, RPLP2, NHERF4, SVIL, ILDR2, TEK, NUMB, RPGRIP1L, BCAR3, IQSEC3, RPS8, SPG11, UBN1, AQP3, USP53, TRIOBP, ITSN2, CAMK2N1,
CHRM4, CLDN4, ARPC3, FLNC, NCSTN, PDIA3, IL1RAPL2, ABL1, NEDD9, AMOT, HCK, ERBIN, CASS4, NCKAP1, GRB7, HYOU1, ADAM10, DIP2A, FSCN1, RPS7, RPL22, AGO2, CHORDC1, NECTIN4, RAP1A,
PDPN, NGF, CCDC88C, PARD6G, HSP90B1, SORCS3, PTPRC, HSPG2, RAB43, NAMPT, P2RX4, UNC13D, PEAK1, ATP2B1, ARPC5, TSPAN9, RAB13, PTPRU, MPP2, ACTR2, YWHAZ, SEPTIN5, CCNF, MYH10, LIMK1,
KLF11, PLAU, LZTS3, MLC1, PROC, NEXN, VPS72, KIF23, PLPPR4, ABI2, BCR, ITGA8, RPS3, PPFIA3, LRRTM3, RPS19, CPEB3, NCAPH2, B2M, PACSIN2, ARC, GABRA3, CDC42SE1, DCAF13, FXYD1,
CADM4, RPL7, SNCAIP, SLX4, FRMPD4, HOMER1, KCTD16, SYNE1, MAPK8, ITGB5, DNAJA3, ANXA5, BSG, CORO2B, RPS3A, MLKL, GABRA1, ABCB4, FZR1, YWHAE, CSPG4, NEURL1, GPER1, RPLP1, OCLN,
CORO1B, AQP7, GRIN2A, LRRK2, CLDN25, ATP23, MPZ, ANKS1B, ATP2B4, ATP2B3, MTDH, PDLIM7, ADD3, GJB2, RAD51, NOL6, CLDN8, FERMT1, PALS1, RAP1B, PPP1CA, RPL3, MPP4, EGFR, SORBS1,
GNA13, DSPP, WNK4, EVL, BAIAP2L2, IQGAP1, ECT2, TANC2, CNTN2, CDC42BPA, NPHS2, GJB4, MRPS18B, MAPRE1, JAK1, KRIT1, RAB5A, MAGED4, MYADM, KIF20B, POTEI, IQSEC2, DYNLL2, GLYAT, SENP1,
PDPK1, VIM, ELL3, AMOTL1, PTPRA, CLDN19, RPL31, CABP1, ASCC1, FRMPD2, CSRP2, PRKCG, COPS4, DOCK7, HSPA5, UNC13A, FABP5, AKAP12, RPS13, CNOT12, PAF1, FGF13, TRIO, IL33R, KCNA5,
RPL14, FBF1, DNAJC6, TNS4, TMEM240, FAM81A, CADPS2, ENAH, SYT5, IP6K2, RAP2B, SLC18B1, TGFB1I1, APBA1, BRSK1, SLC16A10, MCMBP, NTF3, CYP46A1, AMOTL2, LIM2, KCNC1, ATAD1, MAP4K4, RAB26,
CLDN15, AHI1, SLC39A3, ADAM22, HCRT, RPS2, STX7, ARL14EP, CSRP1, CADM3, SYPL2, PSEN1, THY1, ZYX, GPC4, MAP2K2, SDCCAG8, IL1RAPL1, NETO1, TRIP6, VASP, ZNF804A, NLRX1, MARVELD3, SNAPIN,
CDK5, CGNL1, METTL5, CPLX2, PTPRS, SCRIB, TPPP, GNAQ, LASP1, RPS17, EVPL, HOXD4, LRRC4C, KLHL24, UTRN, SYNPO2, POF1B, WNK3, SCARB2, CLDN2, SRCIN1, GFRAL, PLEC, ESCO2, SRGAP2C
